Gene set: PC(18:3(6Z,9Z,12Z)/20:3(5Z,8Z,11Z))
Species: Homo sapiens
Database: Harmonizome dataset HMDB Metabolites of Enzymes
Link: http://www.hmdb.ca/metabolites/HMDB08178
Set type: metabolite
Association: protein-metabolite associations by manual literature curation
Measurement: association by literature curation

Genes (77):
- ABCB4 (ATP binding cassette subfamily B member 4)
- APOA5 (apolipoprotein A5)
- ARFGAP1 (ARF GTPase activating protein 1)
- ATP10A (ATPase phospholipid transporting 10A (putative))
- ATP10B (ATPase phospholipid transporting 10B (putative))
- ATP10D (ATPase phospholipid transporting 10D (putative))
- ATP11A (ATPase phospholipid transporting 11A)
- ATP11B (ATPase phospholipid transporting 11B (putative))
- ATP11C (ATPase phospholipid transporting 11C (ATP11C blood group))
- ATP8A1 (ATPase phospholipid transporting 8A1)
- ATP8A2 (ATPase phospholipid transporting 8A2)
- ATP8B1 (ATPase phospholipid transporting 8B1)
- ATP8B2 (ATPase phospholipid transporting 8B2)
- ATP8B3 (ATPase phospholipid transporting 8B3)
- ATP8B4 (ATPase phospholipid transporting 8B4 (putative))
- ATP9A (ATPase phospholipid transporting 9A)
- BDH1 (3-hydroxybutyrate dehydrogenase 1)
- CEPT1 (choline/ethanolamine phosphotransferase 1)
- CHKA (choline kinase alpha)
- CHPT1 (choline phosphotransferase 1)
- CLC (Charcot-Leyden crystal galectin)
- LCAT (lecithin-cholesterol acyltransferase)
- LPCAT1 (lysophosphatidylcholine acyltransferase 1)
- LPCAT2 (lysophosphatidylcholine acyltransferase 2)
- LPCAT3 (lysophosphatidylcholine acyltransferase 3)
- LRAT (lecithin retinol acyltransferase)
- LYPLA1 (lysophospholipase 1)
- LYPLA2 (lysophospholipase 2)
- MOGAT2 (monoacylglycerol O-acyltransferase 2)
- PCTP (phosphatidylcholine transfer protein)
- PCYT1A (phosphate cytidylyltransferase 1A, choline)
- PCYT1B (phosphate cytidylyltransferase 1B, choline)
- PEBP1 (phosphatidylethanolamine binding protein 1)
- PEBP4 (phosphatidylethanolamine binding protein 4)
- PEMT (phosphatidylethanolamine N-methyltransferase)
- PITPNA (phosphatidylinositol transfer protein alpha)
- PITPNB (phosphatidylinositol transfer protein beta)
- PITPNM1 (phosphatidylinositol transfer protein membrane associated 1)
- PITPNM2 (phosphatidylinositol transfer protein membrane associated 2)
- PITPNM3 (PITPNM family member 3)
- PLA2G10 (phospholipase A2 group X)
- PLA2G12A (phospholipase A2 group XIIA)
- PLA2G12B (phospholipase A2 group XIIB)
- PLA2G15 (phospholipase A2 group XV)
- PLA2G1B (phospholipase A2 group IB)
- PLA2G2A (phospholipase A2 group IIA)
- PLA2G2C (phospholipase A2 group IIC)
- PLA2G2D (phospholipase A2 group IID)
- PLA2G2E (phospholipase A2 group IIE)
- PLA2G2F (phospholipase A2 group IIF)
- PLA2G3 (phospholipase A2 group III)
- PLA2G4A (phospholipase A2 group IVA)
- PLA2G4B (phospholipase A2 group IVB)
- PLA2G4C (phospholipase A2 group IVC)
- PLA2G4D (phospholipase A2 group IVD)
- PLA2G4E (phospholipase A2 group IVE)
- PLA2G4F (phospholipase A2 group IVF)
- PLA2G5 (phospholipase A2 group V)
- PLA2G6 (phospholipase A2 group VI)
- PLB1 (phospholipase B1)
- PLCD3 (phospholipase C delta 3)
- PLD1 (phospholipase D1)
- PLD2 (phospholipase D2)
- PLD3 (phospholipase D family member 3)
- PLD4 (phospholipase D family member 4)
- PLD6 (phospholipase D family member 6)
- PLSCR1 (phospholipid scramblase 1)
- PLSCR2 (phospholipid scramblase 2)
- PLSCR3 (phospholipid scramblase 3)
- PLSCR4 (phospholipid scramblase 4)
- PLSCR5 (phospholipid scramblase family member 5)
- PLTP (phospholipid transfer protein)
- PNPLA6 (patatin like domain 6, lysophospholipase)
- PTDSS1 (phosphatidylserine synthase 1)
- SCGB1A1 (secretoglobin family 1A member 1)
- SGMS1 (sphingomyelin synthase 1)
- SGMS2 (sphingomyelin synthase 2)
